# aha-1 (Aryl hydrocarbon receptor nuclear translocator homolog)

Organism: Caenorhabditis elegans
Source: ChIP-Atlas target genes
Method: ChIP-seq peaks within 1 kb of the transcription start site, averaged over public experiments; at most 1,000 genes are listed

Genes ranked by mean peak score (406):
nhr-57, rpl-3, clec-9, C26H9A.3, tasp-1, rnf-113, K01G5.10, Y80D4G.2, frm-5.2, rpl-15, K11H12.8, K11H12.1, C55C3.8, pck-1, Y57G11C.8, Y62E10A.3, mai-1, gpd-2, iff-2, F54C9.14, sqrd-1, cdc-48.1, cox-5A, eelo-2, rpl-35,
ska-3, rps-12, rhy-1, F39E9.14, tag-340, nhl-2, puf-9, atat-2, sec-61.G, F32D8.13, set-21, rpl-7A, mog-4, hlh-30, W09C5.12, wip-1, larp-1, trf-2, zfp-3, egg-5, serp-1.1, F32D8.7, sre-47, K08D8.6, K08D8.1,
rpl-11.2, clc-23, set-16, drr-2, sdha-1, epn-1, rpl-18A, cyc-2.1, Y17G9B.5, ZK1248.17, H41C03.3, F26H9.5, rpl-12, lin-54, rps-19, hsr-9, cnk-1, rps-20, ekl-4, rps-3A, ifet-1, srt-28, C24B9.3, cbp-1, Y59A8B.24,
jmjd-2, mrps-21, jmjd-1.2, F29B9.11, fbxa-75, Y39B6A.43, skn-1, pccb-1, gpap-1, egl-30, scpr-1, C53H9.4, srz-32, lam-1, W03F8.4, sqd-1, C34B4.2, smu-1, hsp-3, C15H9.5, vps-32.1, icd-1, C56C10.7, ntl-2.1, pdhk-2,
lin-9, rps-28, Y41D4B.4, Y57G11C.1130, rbc-2, ndua-8, Y54F10AM.15, tba-1, cox-5B, bet-2, nlp-4, F59C6.18, his-37, C50F4.6, gmps-1, cap-2, Y71F9AR.2, ins-39, tra-3, dld-1, nspg-9, hst-2, ppm-2, mai-2, B0546.4,
rbr-2, hsp-60, epg-7, Y22D7AL.10, T28B8.1, ntl-11, eef-1A.2, eif-3.B, C43G2.3, C03B1.10, C14A11.9, srh-246, unc-108, F48A11.4, F17E5.2, uggt-1, cmtr-1, tomm-20, taap-1, eif-3.C, hex-3, fbxb-85, tmie-1, sec-15, rgs-8.2,
mtm-3, C28G1.2, mrck-1, eef-1B.1, aco-2, ZC506.1, dnj-9, Y1A5A.1, C36E8.6, epg-9, nrde-2, dnsn-1, atad-3, C24H12.4, T18D3.9, T18D3.1, ztf-7, wrt-5, pcn-1, mrps-7, metl-1, Y57G11C.3, ngat-1, fbxl-2, syf-2,
mif-4, ipla-6, K04G7.1, srv-21, spcs-3, K12H4.5, K12H4.3, Y51B9A.5, mig-5, cct-1, nhr-47, dnj-19, vig-1, sco-1, C01F1.6, rml-4, rfc-4, hsp-12.3, eef-1A.1, F38E11.9, vps-25, top-2, pcrg-1, npp-3, E04F6.6,
simr-1, rab-18, ppm-1.A, par-2, mdh-1, kbp-4, F46E10.3, C06A5.3, nduf-11, wve-1, R06C1.4, rps-15, F36A2.9, mcrs-1, malt-1, ceh-38, atp-1, tim-1, cyc-1, Y75B8A.23, sri-5, rsr-1, fbxa-90, efl-1, mev-1,
mdt-19, ced-9, apb-1, T07C4.12, tag-281, tag-280, pfd-1, lin-66, T27A8.7, F01G4.6, ubc-14, rpl-22, ify-1, gpi-1, mce-1, ndub-7, smr-1, icd-2, vps-22, ndab-2, C27F2.9, pde-12, mmcm-1, hrpu-2, cyn-3,
rpl-14, ima-2, eel-1, F44E5.4, fdx-2, pkhm-2, Y73B6BL.29, F55A11.6, mrpl-28, hsp-90, K08F11.1, C47E8.4, C47E8.11, unc-16, pqn-51, ZK1098.12, K11D12.14, pos-1, lgg-2, pyc-1, tag-65, set-4, rps-15A, prp-19, polh-1,
emb-1, ccz-1, K10D2.5, pot-3, ftn-1, trap-3, sec-61.B, spc-1, ubq-2, frg-1, ZK1010.2, Y39G8B.2, sre-23, cysl-3, T24B8.3, unc-119, ttc-7, rps-24, ddp-1, tba-2, ldh-1, C47B2.2, enee-1, asp-19, Y105C5A.1,
supr-1, nra-2, lin-53, hmgs-1, hat-1, fust-1, dnj-28, cgh-1, M03C11.3, F25B4.4, C07H6.9, fau-1, rpl-39, mrpl-45, fbxb-58, Y119D3B.12, F59A6.11, C26F1.3, bag-1, B0284.3, ndk-1, mrpl-15, agt-2, cert-1, F09E5.3,
rde-2, pfd-6, dpy-23, T26A8.4, pdtf-1, C53C11.4, Y105C5A.1272, Y105C5A.1268, ubql-1, pdi-3, C34C12.8, hsp-1, hrpk-1, clec-196, crt-1, trap-2, rpl-5, rpl-37A, mdt-6, ile-2, col-38, Y57E12AL.6, Y57E12AL.1, bop-1, F21D5.7,
F21D5.6, pafo-1, clec-223, jun-1, C16D2.1, epc-1, Y111B2A.12, vdac-1, rab-5, nmat-2, T13C5.6, R05G6.5, C14F11.7, miz-1, dnj-13, F54D5.9, F08G2.5, rme-4, nfya-1, lsd-1, cct-8, Y55F3AR.2, Y18D10A.4, plrg-1, lin-7,
cnnm-2, atf-6, Y54G11A.9, Y54G11A.17, elof-1, R04E5.9, rgs-8.1, cebp-1, Y23H5B.3, tos-1, meic-1, mdf-2, czw-1, nduv-3, F20D12.12, maa-1, K11D2.4, C18D11.3, let-70, klc-1, eat-16, atg-7, mdt-26, ift-43, fut-3,
gei-4, vps-39, ZK1053.2, T10B5.3, vha-18, hlh-1
